# Short middle phalanx of finger

Organism: Homo sapiens
Source: Enrichr library DisGeNET
Set type: genes associated with a disease
Resource: https://www.disgenet.org

Genes (17):
MIR17HG, ROR2, RAP1B, RAP1A, KDM6A, FGFR3, IHH, TRPV4, BMPR1B, SLC26A2, FIG4, GMNN, COL10A1, KMT2A, KMT2D, VAC14, GDF5
